# ZNF177 (zinc finger protein 177)

Organism: Homo sapiens
Source: ChEA3 tissue library, lymphatic
Content: genes co-expressed with the factor in samples of this tissue

Co-expressed genes (300):
RP11-680G24.4, IBA57, PDIA3P1, HINT3, CCNL1, UBAP2, EIF4A2, WBP1, RP11-389C8.1, RP11-93O17.2, AVIL, C14orf132, TMEM215, RP1-76C18.1, TTL, SPPL2B, H2BP1, NKAIN2, SOX6, C9orf40, PRELID3A, CNKSR2, LONRF2, ELAVL2, ATRNL1,
PCDHB12, NOP58, RP11-175P13.3, CAVIN4, CCAR1, CYP51A1P2, SPHAR, C3orf62, EIF4A1P5, ZMYM2, DDX39B, CCDC178, ELOVL2, RPL7P11, RPL17, GNL3, DPY19L2P1, AC009487.6, SPATA2P1, SNHG32, DLX4, CHST9, PCNPP5, ESYT3, NRBF2P5,
DPP10, DACH1, UBAP2L, DUX4L32, PHB1P5, NEXMIF, KCNMB3P1, MTCO3P43, RP11-301G23.1, BARHL1, VTI1BP4, PTPRZ1, AC092568.1, SNRPD2P1, MSH4, INSM1, SINHCAFP2, UNCX, CTC-575C13.4, CBLL2, RP11-713C19.2, CUL4AP1, AC136352.2, VN1R69P, AKIRIN1P1,
RP11-447H19.2, FAM166AP2, YPEL5P3, RP11-272P10.3, RP11-321E2.7, RP11-551G24.3, RP11-20I20.1, POLR3DP1, C2orf69P3, LUZP4, C18orf63, RPS3AP39, RP11-321E2.9, SOD2P1, RP1-203P18.1, MTCO1P21, AL356806.3, AL357140.1, CRIPTOP2, SAGE2P, RP11-321E2.8, MTND5P8, MTND1P35, UBE2V1P11, RP3-481A17.1,
AK4P6, AC004022.8, CDK5R2, OR4C13, REXO1L6P, TMEM121B, ADAM24P, ZNF859P, PTTG3P, OR4D9, AP000361.2, SGO1P1, AC104057.1, GRXCR1, CCER2, HMGB1P46, KCTD9P3, XPOTP1, ATOH1, RP1-136J15.5, NEUROD4, OR7C1, CEACAMP11, RP11-568G20.2, RP11-560B16.5,
OSBPL9P2, RP11-311D14.1, SOX1, RAC1P4, DYNLL1P1, PAICSP4, SHC1P1, RPL18AP15, KCNJ18, GDPD1, CICP9, RP5-837M10.1, POU1F1, AC104131.1, TMEM25, MSI1, GAPDHP24, FEM1A, RP11-552O4.2, DNAJB3P, FAM90A17, SALL3, RAX, POU4F2, SPAST,
RP11-25J3.2, SHISAL2B, TFAP2B, ZNF479, RP11-234A1.1, MTATP6P26, HNRNPH1P3, SKA2P1, CLK2P1, RP11-697H10.1, RP11-666O2.4, SLC31A1P1, KRT18P20, ZNF536, EZH2P1, ADAM11, PDZD7, AC009948.7, USH2A, IRX2, RP11-249L21.4, RP1-99E18.2, KCND2, BCRP7, RP13-638C3.6,
MTND3P22, THAP12P1, HTN1, ATP5MC3, SEZ6L, RP4-792G4.3, RP11-656G20.1, CCDC187, RP11-65E22.2, ACTL6B, PBOV1, PCDH8, CELF3, SPMAP2, RP6-159A1.2, TPI1P1, ELOA3BP, PSAPL1, MAEL, RP11-404F10.6, RPS3AP34, BEST2, TCP10L3, CNPY1, HEPACAM2,
CTC-441N14.4, ZNF676, PKMP1, PKIB, SLITRK1, RBFOX1, LRTM2, BRAFP1, RP4-614C10.1, TAF1D, PANX3, NACA2, YWHAEP5, RP13-492C18.2, RP11-240E2.2, AC016734.2, ESRRG, ELAVL3, AQP10, AC005477.1, ISL1, RP1-4G17.5, SPATA46, SLC47A2, ZMAT4,
RP1-179P9.3, SSX9P, PRDX1P1, RP11-211A18.2, TTLL8, GNRHR2, EIF4BP2, YWHAZP4, YBX1P1, SMIM18, ASIC4, RPS2P48, PCSK2, PCDHB18P, RP11-160C18.2, KCNC4, RPH3A, L1TD1, CRHR2, KCNQ2, AHCYP4, TEKT2, SERINC4, SYT8, RP11-369K16.1,
PICK1, FDPSP2, CEACAMP10, FCGR2A, RP5-875O13.7, COL9A1, NHLH1, HMGB1P11, CHCHD2P6, CYCSP48, CD164L2, COL22A1, SEMA3E, RCOR2, BCO1, ZIM2, HNRNPCP6, IGFBPL1, SLC8A2, KRT36, RP11-203I2.2, MTF1, HTR1F, FCN2, CAMSAP1,
IRAK1BP1, PTPRQ, HNRNPA1P15, GTF2IP11, HMGN2P3, TAC3, RP11-475E11.9, SHC3, TMEM253, KCNH6, PSG6, MYO3A, LDHAL6FP, FZD3, SLC13A1, AC021106.1, KLHL10, LMOD2, NRXN1, USH1G, STK32A, ELAVL4, RP11-101E3.5, MYT1L, CPNE6
